Organism: Homo sapiens
Source: Harmonizome dataset NURSA Protein Complexes
Set type: protein complex
Association: protein-protein complex associations by identification of protein in complex recovered using IP-MS
Measurement: protein complex by immuno-precipitation followed by mass spectrometry

Genes (65):
- ABCB4 (ATP binding cassette subfamily B member 4)
- ACTG1 (actin gamma 1)
- ACTG2 (actin gamma 2, smooth muscle)
- AFF4 (ALF transcription elongation factor 4)
- ARMC7 (armadillo repeat containing 7)
- ATM (ATM serine/threonine kinase)
- BAG6 (BAG cochaperone 6)
- CBR1 (carbonyl reductase 1)
- CCDC88C (coiled-coil and HOOK domain protein 88C)
- CSE1L (chromosome segregation 1 like)
- DAB2IP (DAB2 interacting protein)
- DCD (dermcidin)
- DDX17 (DEAD-box helicase 17)
- DIAPH3 (diaphanous related formin 3)
- DKC1 (dyskerin pseudouridine synthase 1)
- DNAH2 (dynein axonemal heavy chain 2)
- EBNA1BP2 (EBNA1 binding protein 2)
- EEF1A2 (eukaryotic translation elongation factor 1 alpha 2)
- EIF4A2 (eukaryotic translation initiation factor 4A2)
- EIF4B (eukaryotic translation initiation factor 4B)
- EXOSC10 (exosome component 10)
- EXOSC4 (exosome component 4)
- EXOSC6 (exosome component 6)
- FHL3 (four and a half LIM domains 3)
- FLNA (filamin A)
- GMPS (guanosine monophosphate synthase)
- HSPA1B (heat shock protein family A (Hsp70) member 1B)
- HSPA2 (heat shock protein family A (Hsp70) member 2)
- HSPA5 (heat shock protein family A (Hsp70) member 5)
- HSPA6 (heat shock protein family A (Hsp70) member 6)
- HSPA8 (heat shock protein family A (Hsp70) member 8)
- JMJD1C (jumonji domain containing 1C)
- KNSTRN (kinetochore localized astrin (SPAG5) binding protein)
- LMNA (lamin A/C)
- MRTFB (myocardin related transcription factor B)
- MSH2 (mutS homolog 2)
- MSH6 (mutS homolog 6)
- NAT10 (N-acetyltransferase 10)
- NCKAP5 (NCK associated protein 5)
- NDRG1 (N-myc downstream regulated 1)
- NFKB2 (nuclear factor kappa B subunit 2)
- NFKBIB (NFKB inhibitor beta)
- NFKBIE (NFKB inhibitor epsilon)
- NUCLEOLIN (nucleolin multifunctional protein)
- NUMA1 (nuclear mitotic apparatus protein 1)
- PCNA (proliferating cell nuclear antigen)
- PCNT (pericentrin)
- PPP3CA (protein phosphatase 3 catalytic subunit alpha)
- PRPF19 (pre-mRNA processing factor 19)
- REL (REL proto-oncogene, NF-kB subunit)
- RELA (RELA proto-oncogene, NF-kB subunit)
- RFC5 (replication factor C subunit 5)
- RPS4Y2 (ribosomal protein S4 Y-linked 2)
- RUVBL1 (RuvB like AAA ATPase 1)
- RUVBL2 (RuvB like AAA ATPase 2)
- TOP2A (DNA topoisomerase II alpha)
- TRIM39 (tripartite motif containing 39)
- TRIM47 (tripartite motif containing 47)
- TUBA3E (tubulin alpha 3e)
- TUBB (tubulin beta class I)
- TUBB2A (tubulin beta 2A class IIa)
- TUBB4B (tubulin beta 4B class IVb)
- TUBB6 (tubulin beta 6 class V)
- UBA52 (ubiquitin A-52 residue ribosomal protein fusion product 1)
- UBQLN1 (ubiquilin 1)

Gene set: BL1975 (CSE1L)
